Organism: Mus musculus
Source: miEAA, Cellular miRNAome Highly expressed mature

microRNAs (14):
mmu-let-7c-5p, mmu-let-7f-5p, mmu-miR-100-5p, mmu-miR-10a-5p, mmu-miR-10b-5p, mmu-miR-126a-3p, mmu-miR-126a-5p, mmu-miR-127-3p, mmu-miR-191-5p, mmu-miR-21a-5p, mmu-miR-22-3p, mmu-miR-222-3p, mmu-miR-92a-3p, mmu-miR-99b-5p

microRNA set: Highly expressed in Endothelial cell kidney
